pulmonary interstitial fibrosis
Mus musculus (genes given as human orthologs), Harmonizome dataset MPO Gene-Phenotype Associations

formation of fibrous tissue within the interstices of the lung as a result of repair or a reactive process (Mammalian Phenotype Ontology, MP_0003426)

Link: http://www.informatics.jax.org/searches/Phat.cgi?id=MP:0003426
Set type: phenotype
Association: gene-phenotype associations from phenotyping studies of knockout mice
Measurement: association by various assays depending on phenotype

Genes (8):
EGR1, PLAU, CXCR3, PLAT, DKC1, CAV1, CFTR, PTGS2
